GO term: voltage-gated potassium channel activity involved in cardiac muscle cell action potential repolarization
Species: Sus scrofa
Database: Gene Ontology annotations
Description: Enables the transmembrane transfer of a potassium ion by a voltage-gated channel through the plasma membrane of a cardiac muscle cell contributing to the repolarization phase of an action potential. A voltage-gated channel is a channel whose open state is dependent on the voltage across the membrane in which it is embedded.
Identifier: GO:0086008
Parent terms: is a voltage-gated potassium channel activity
Child terms with annotated genes: voltage-gated potassium channel activity involved in atrial cardiac muscle cell action potential repolarization (2); voltage-gated potassium channel activity involved in ventricular cardiac muscle cell action potential repolarization (8)
Aspect: molecular function
Evidence codes: IEA electronic annotation

Genes annotated directly (3):
- KCNE1 (potassium voltage-gated channel subfamily E regulatory subunit 1): contributes to, IEA
- KCNJ2 (potassium inwardly rectifying channel subfamily J member 2): enables, IEA
- KCNQ1 (potassium voltage-gated channel subfamily Q member 1): enables, IEA

Further genes annotated to more specific terms (7):
- KCNE2 (potassium voltage-gated channel subfamily E regulatory subunit 2)
- KCNE4 (potassium voltage-gated channel subfamily E regulatory subunit 4)
- KCNE5 (potassium voltage-gated channel subfamily E regulatory subunit 5)
- KCNH2 (potassium voltage-gated channel subfamily H member 2)
- KCNJ5 (potassium inwardly rectifying channel subfamily J member 5)
- KCNJ8 (potassium inwardly rectifying channel subfamily J member 8)
- SCN2B (sodium voltage-gated channel beta subunit 2)
